Organism: Homo sapiens
Source: Harmonizome dataset COMPARTMENTS Text-mining Protein Localization Evidence Scores
Set type: cellular component
Association: protein-cellular component associations from automated text-mining of biomedical literature
Measurement: association by text-mining

Genes (116):
- NSF (N-ethylmaleimide sensitive factor, vesicle fusing ATPase)
- STX1A (syntaxin 1A)
- STXBP1 (syntaxin binding protein 1)
- VAMP2 (vesicle associated membrane protein 2)
- SNAP23 (synaptosome associated protein 23)
- STX4 (syntaxin 4)
- NAPA (NSF attachment protein alpha)
- VAPA (VAMP associated protein A)
- YKT6 (YKT6 vesicular SNARE protein)
- SYT1 (synaptotagmin 1)
- CPLX1 (complexin 1)
- SNAPIN (SNAP associated protein)
- VAMP8 (vesicle associated membrane protein 8)
- VTI1B (vesicle transport through interaction with t-SNAREs 1B)
- UNC13B (unc-13 homolog B)
- USE1 (unconventional SNARE in the ER 1)
- CPLX2 (complexin 2)
- STXBP3 (syntaxin binding protein 3)
- STX5 (syntaxin 5)
- VAMP3 (vesicle associated membrane protein 3)
- STX7 (syntaxin 7)
- STX16 (syntaxin 16)
- SNAP25 (synaptosome associated protein 25)
- VAMP1 (vesicle associated membrane protein 1)
- STX3 (syntaxin 3)
- STX6 (syntaxin 6)
- STX8 (syntaxin 8)
- BET1 (Bet1 golgi vesicular membrane trafficking protein)
- STXBP5L (syntaxin binding protein 5L)
- STX18 (syntaxin 18)
- SYT3 (synaptotagmin 3)
- RAB3A (RAB3A, member RAS oncogene family)
- STX10 (syntaxin 10)
- UNC13A (unc-13 homolog A)
- STXBP2 (syntaxin binding protein 2)
- STX1B (syntaxin 1B)
- SCFD1 (sec1 family domain containing 1)
- SYT6 (synaptotagmin 6)
- CLTRN (collectrin, amino acid transport regulator)
- STX2 (syntaxin 2)
- COMMD3 (COMM domain containing 3)
- SYP (synaptophysin)
- CADPS (calcium dependent secretion activator)
- VAMP4 (vesicle associated membrane protein 4)
- SNPH (syntaphilin)
- ABCB6 (ATP binding cassette subfamily B member 6 (LAN blood group))
- SYBU (syntabulin)
- GOSR2 (golgi SNAP receptor complex member 2)
- NDUFB11 (NADH:ubiquinone oxidoreductase subunit B11)
- ANKRD27 (ankyrin repeat domain 27)
- BNIP1 (BCL2 interacting protein 1)
- CPLX4 (complexin 4)
- INS (insulin)
- VAPB (VAMP associated protein B and C)
- SYT5 (synaptotagmin 5)
- VAMP7 (vesicle associated membrane protein 7)
- SYT10 (synaptotagmin 10)
- DOK7 (docking protein 7)
- PRRT2 (proline rich transmembrane protein 2)
- DNAH8 (dynein axonemal heavy chain 8)
- VPS45 (vacuolar protein sorting 45 homolog)
- STX17 (syntaxin 17)
- DNAJC5 (DnaJ heat shock protein family (Hsp40) member C5)
- PTPRT (protein tyrosine phosphatase receptor type T)
- ZNF787 (zinc finger protein 787)
- UNC13C (unc-13 homolog C)
- SYT2 (synaptotagmin 2)
- UNC13D (unc-13 homolog D)
- CPLX3 (complexin 3)
- SGTA (small glutamine rich tetratricopeptide repeat co-chaperone alpha)
- RAB32 (RAB32, member RAS oncogene family)
- BRSK2 (BR serine/threonine kinase 2)
- STXBP4 (syntaxin binding protein 4)
- STX12 (syntaxin 12)
- BRSK1 (BR serine/threonine kinase 1)
- DOC2B (double C2 domain beta)
- RNF13 (ring finger protein 13)
- OTOF (otoferlin)
- RGS9BP (regulator of G protein signaling 9 binding protein)
- SLC32A1 (solute carrier family 32 member 1)
- VCPIP1 (valosin containing protein interacting protein 1)
- COG6 (component of oligomeric golgi complex 6)
- SLC6A1 (solute carrier family 6 member 1)
- COG3 (component of oligomeric golgi complex 3)
- AQP2 (aquaporin 2)
- MIA3 (MIA SH3 domain ER export factor 3)
- ATP6V0B (ATPase H+ transporting V0 subunit b)
- VPS33B (VPS33B late endosome and lysosome associated)
- HOOK1 (hook microtubule tethering protein 1)
- EXOC7 (exocyst complex component 7)
- NAPG (NSF attachment protein gamma)
- VPS8 (VPS8 subunit of CORVET complex)
- SNX4 (sorting nexin 4)
- VPS18 (VPS18 core subunit of CORVET and HOPS complexes)
- ATP2B2 (ATPase plasma membrane Ca2+ transporting 2)
- RAPSN (receptor associated protein of the synapse)
- PIGN (phosphatidylinositol glycan anchor biosynthesis class N)
- HSPA8 (heat shock protein family A (Hsp70) member 8)
- SEPTIN8 (septin 8)
- VCP (valosin containing protein)
- EXOC3 (exocyst complex component 3)
- ARFRP1 (ARF related protein 1)
- SEPTIN7 (septin 7)
- DLG4 (discs large MAGUK scaffold protein 4)
- CHRNA1 (cholinergic receptor nicotinic alpha 1 subunit)
- SYN1 (synapsin I)
- EMG1 (EMG1 N1-specific pseudouridine methyltransferase)
- VPS16 (VPS16 core subunit of CORVET and HOPS complexes)
- SNX3 (sorting nexin 3)
- ATP2B3 (ATPase plasma membrane Ca2+ transporting 3)
- MUSK (muscle associated receptor tyrosine kinase)
- ACE2 (angiotensin converting enzyme 2)
- SRCIN1 (SRC kinase signaling inhibitor 1)
- KCNQ3 (potassium voltage-gated channel subfamily Q member 3)
- ATP6V0C (ATPase H+ transporting V0 subunit c)
- ARTN (artemin)

Gene list: snare complex
A protein complex involved in membrane fusion; a stable ternary complex consisting of a four-helix bundle, usually formed from one R-SNARE and three Q-SNAREs with an ionic layer sandwiched between hydrophobic layers. One well-characterized example is the neuronal SNARE complex formed of synaptobrevin 2, syntaxin 1a, and SNAP-25. (Gene Ontology, GO_0031201)
